REM sleep behavior disorder
Homo sapiens, Rat Genome Database disease ontology annotations

A sleep disorder that involves abnormal behavior including the acting out of violent or dramatic dreams during the sleep phase with rapid eye movement.

Identifier: DOID:9091
Synonyms: rapid eye movement sleep behavior disorder; Rapid eye movement sleep behaviour disorder; REM Behavior Disorder; REM behavior disorders; REM sleep behaviour disorder
Parent terms: is a REM Sleep Parasomnias
Evidence codes: IAGP association of genotype and phenotype

Genes annotated directly (1):
- VCP (valosin containing protein): IAGP from ClinVar PMID:28492532
